Gene list: follicle-stimulating hormone complex
Species: Homo sapiens
Database: Enrichr library Jensen COMPARTMENTS
Set type: proteins located in a subcellular compartment
Resource: http://compartments.jensenlab.org/

Genes (212):
ACTA1 ACVR1B ACVR1C ACVR2A ACVR2B ADIPOQ AKT1 ALB AMFR AMH ANO5 ANOS1 APOA1 APOB AR AREG ASMT ATP5F1C BMP15 BMP6 BMPR1A BMPR1B BMPR2 BRD2 BRDT
C1GALT1 C1orf56 CAAP1 CASP3 CBARP CCAT1 CCRL2 CCT6A CDYL CGA CHGA CIAO3 CLDN11 CLSTN1 CLSTN3 CLU COG2 CRP CRPPA CSN1S1 CYP11A1 CYP17A1 CYP19A1 DAZ1 DAZL
DBT DDIT4L DENND1A DES DHRSX DMPK DSPP E2F8 EGF ESPN ESR1 ESR2 ESX1 FBXO8 FDX1 FGA FGF17 FGF2 FGF8 FHL2 FKTN FLRT3 FMR1 FOXL2 FOXN1
FOXO1 FSHB FSHR FST GCFC2 GCG GDF9 GJA1 GMPPB GNRH1 GNRHR HBB HESX1 HNRNPDL HS6ST1 HSD17B1 HSD17B3 HSD3B1 IGF1 IGFBP1 IGFBP2 IGFBP3 IGFBP4 IGFBP5 IGSF1
IL1A INHA INHBA INHBB INS INSL3 ITIH2 KISS1 KISS1R KIT KITLG KLK3 LEP LHB LHCGR LHX4 LIMS2 LPA LRP5 MAMLD1 MAP3K7 MAPK3 MCM8 MCM9 NANOS2
NDUFB4 NMS NR0B1 NR5A1 NRIR NTS OCLN OPRL1 OXT P3H2 PGF PGR PHF20 PIGG PIGM PLAT PLCD1 PLCXD1 PLOD2 PNOC POLR3A POMC POU1F1 POU5F1 PPRC1
PRKCQ PRKCSH PRL PRLR PRM1 PROK2 PROKR2 PROP1 PRSS27 PTMA PTPN4 RHCG RHOBTB2 SAMHD1 SCG2 SCG5 SEM1 SERPINA6 SERPINC1 SERPINE1 SHBG SHD SHOX SLC43A2 SMAD2
SMAD3 SMCP SPATA2 SPRY3 SPRY4 SRY SST STAR STH SULT2A1 TCEAL5 TF TGFB1 TGIF2LX TGM2 THADA THEM4 TMEM132D TNF TNFAIP6 TP53 TRAPPC11 TRIM37 TSHB TSHZ1
TTC29 UGT2B17 USP39 VCL VEGFA VNN1 ZBTB10 ZFHX3 ZNF322 ZNF33B ZP3 ZSWIM2
